machado-joseph disease
Homo sapiens, Harmonizome dataset DISEASES Text-mining Gene-Disease Association Evidence Scores

A spinocerebellar ataxia that is characterized by slow degeneration of the hindbrain and has_material_basis_in expansion of CAG triplet repeats (glutamine) in the ATXN3 gene. (Human Disease Ontology, DOID_1440)

Set type: disease
Association: gene-disease associations from automated text-mining of biomedical literature
Measurement: association by text-mining

Genes (75):
- ATXN3 (ataxin 3)
- PLEKHG4 (pleckstrin homology and RhoGEF domain containing G4)
- SPTBN2 (spectrin beta, non-erythrocytic 2)
- TWNK (twinkle mtDNA helicase)
- JOSD2 (Josephin domain containing 2)
- VCP (valosin containing protein)
- ATXN3L (ataxin 3 like)
- JOSD1 (Josephin domain containing 1)
- ATXN7 (ataxin 7)
- CA11 (carbonic anhydrase 11 (inactive))
- PDYN (prodynorphin)
- RAD23A (RAD23 nucleotide excision repair protein A)
- MARCHF5 (membrane associated ring-CH-type finger 5)
- RAD23B (RAD23 nucleotide excision repair protein B)
- ATXN2 (ataxin 2)
- RPA3 (replication protein A3)
- ATN1 (atrophin 1)
- AR (androgen receptor)
- HTT (huntingtin)
- PRKN (parkin RBR E3 ubiquitin protein ligase)
- SRSF9 (serine and arginine rich splicing factor 9)
- NBR1 (NBR1 autophagy cargo receptor)
- HTR1A (5-hydroxytryptamine receptor 1A)
- SNX9 (sorting nexin 9)
- FGF14 (fibroblast growth factor 14)
- GPR37 (G protein-coupled receptor 37)
- TTBK2 (tau tubulin kinase 2)
- ATXN1 (ataxin 1)
- BECN1 (beclin 1)
- CACNA1A (calcium voltage-gated channel subunit alpha1 A)
- ZFYVE26 (zinc finger FYVE-type containing 26)
- MRO (maestro)
- PPP2R2B (protein phosphatase 2 regulatory subunit Bbeta)
- DLST (dihydrolipoamide S-succinyltransferase)
- TIMELESS (timeless circadian regulator)
- PSMD4 (proteasome 26S subunit ubiquitin receptor, non-ATPase 4)
- RAI1 (retinoic acid induced 1)
- AFF2 (ALF transcription elongation factor 2)
- NDUFB11 (NADH:ubiquinone oxidoreductase subunit B11)
- TBP (TATA-box binding protein)
- BEAN1 (brain expressed associated with NEDD4 1)
- MIR25 (microRNA 25)
- PANK1 (pantothenate kinase 1)
- DNAJA1 (DnaJ heat shock protein family (Hsp40) member A1)
- SPG11 (SPG11 vesicle trafficking associated, spatacsin)
- CAST (calpastatin)
- TAF8 (TATA-box binding protein associated factor 8)
- SLC5A5 (solute carrier family 5 member 5)
- DCX (doublecortin)
- CUL1 (cullin 1)
- CD3D (CD3 delta subunit of T-cell receptor complex)
- AMFR (autocrine motility factor receptor)
- NEDD4 (NEDD4 E3 ubiquitin protein ligase)
- CLOCK (clock circadian regulator)
- CALB1 (calbindin 1)
- FXN (frataxin)
- SEPTIN5 (septin 5)
- ARHGDIA (Rho GDP dissociation inhibitor alpha)
- S100B (S100 calcium binding protein B)
- ITPR1 (inositol 1,4,5-trisphosphate receptor type 1)
- PANK2 (pantothenate kinase 2)
- CDK7 (cyclin dependent kinase 7)
- KCNA1 (potassium voltage-gated channel subfamily A member 1)
- DNAJB1 (DnaJ heat shock protein family (Hsp40) member B1)
- HSPA4 (heat shock protein family A (Hsp70) member 4)
- TNFRSF21 (TNF receptor superfamily member 21)
- XPO1 (exportin 1)
- BCS1L (BCS1 ubiquinol-cytochrome c reductase complex chaperone)
- FCER2 (Fc epsilon receptor II)
- UBE2S (ubiquitin conjugating enzyme E2 S)
- PGM1 (phosphoglucomutase 1)
- ADORA2A (adenosine A2a receptor)
- SLC1A3 (solute carrier family 1 member 3)
- ATG7 (autophagy related 7)
- CA8 (carbonic anhydrase 8 (inactive))
